Organism: Homo sapiens
Source: miEAA, miRWalk GO mature

microRNAs (225):
hsa-miR-99b-5p hsa-miR-193b-3p hsa-miR-136-5p hsa-miR-17-5p hsa-miR-299-5p hsa-miR-107 hsa-miR-424-5p hsa-let-7a-5p hsa-miR-20b-5p hsa-miR-675-5p hsa-miR-9-5p hsa-miR-212-3p hsa-miR-146b-5p hsa-miR-519e-3p hsa-miR-423-5p hsa-miR-24-3p hsa-miR-345-5p hsa-miR-15a-5p hsa-miR-30a-3p hsa-miR-106a-5p hsa-miR-455-3p hsa-let-7b hsa-miR-186-5p hsa-miR-877-3p hsa-miR-126-3p
hsa-miR-25-3p hsa-miR-320b hsa-miR-16-1-3p hsa-miR-182-5p hsa-miR-19b-1-5p hsa-miR-23a-3p hsa-miR-940 hsa-miR-363-3p hsa-miR-151a-5p hsa-miR-342-3p hsa-miR-572 hsa-miR-501-3p hsa-miR-29a-3p hsa-miR-149-5p hsa-miR-183-5p hsa-miR-93-3p hsa-miR-106b-3p hsa-miR-26b-5p hsa-miR-1303 hsa-miR-99a-5p hsa-miR-19a-3p hsa-miR-200c-3p hsa-miR-153-3p hsa-miR-654-3p hsa-miR-145-5p
hsa-miR-196a-5p hsa-miR-296-5p hsa-miR-100-5p hsa-miR-27a-3p hsa-miR-942-5p hsa-miR-185-5p hsa-miR-18a-5p hsa-miR-194-5p hsa-miR-18b-5p hsa-miR-361-3p hsa-miR-451a hsa-miR-132-3p hsa-miR-10b-5p hsa-miR-143-3p hsa-miR-185-3p hsa-miR-210-3p hsa-miR-519d-3p hsa-miR-885-5p hsa-miR-18a-3p hsa-miR-30b-5p hsa-miR-219a-5p hsa-miR-181b-5p hsa-miR-346 hsa-miR-101-3p hsa-miR-92a-3p
hsa-miR-214-3p hsa-miR-760 hsa-miR-339-5p hsa-miR-362-3p hsa-miR-320a-3p hsa-miR-129-5p hsa-miR-361-5p hsa-miR-519a-3p hsa-miR-378a-3p hsa-miR-423-3p hsa-miR-501-5p hsa-miR-519b-3p hsa-miR-151a-3p hsa-miR-16-5p hsa-miR-769-3p hsa-miR-302c-3p hsa-miR-365a-3p hsa-miR-378a-5p hsa-let-7c-5p hsa-miR-449a hsa-miR-203a-3p hsa-miR-1301-3p hsa-miR-4326 hsa-miR-148b-5p hsa-miR-340-5p
hsa-miR-941 hsa-miR-26a-5p hsa-miR-31-3p hsa-miR-10a-5p hsa-miR-96-5p hsa-miR-200b-3p hsa-miR-1260b hsa-miR-103a-3p hsa-miR-1914-5p hsa-miR-519c-3p hsa-miR-1236-3p hsa-miR-324-5p hsa-miR-22-3p hsa-miR-302d-3p hsa-miR-149-3p hsa-miR-195-5p hsa-miR-500a-5p hsa-let-7i-5p hsa-miR-208b-3p hsa-miR-181d-5p hsa-miR-1229-3p hsa-miR-449b-5p hsa-miR-615-3p hsa-miR-137-3p hsa-miR-375-3p
hsa-miR-744-5p hsa-miR-505-3p hsa-miR-374b-5p hsa-miR-23b-3p hsa-miR-324-3p hsa-miR-24-2-5p hsa-miR-505-5p hsa-miR-125b-5p hsa-miR-769-5p hsa-miR-590-3p hsa-miR-372-3p hsa-miR-28-5p hsa-miR-192-5p hsa-miR-215-5p hsa-miR-32-5p hsa-miR-429 hsa-let-7b-5p hsa-miR-657 hsa-miR-425-5p hsa-miR-935 hsa-miR-31-5p hsa-miR-200a-3p hsa-mir-31 hsa-miR-373-3p hsa-miR-196b-5p
hsa-miR-190a-5p hsa-miR-148a-3p hsa-miR-21-5p hsa-miR-221-3p hsa-miR-128-3p hsa-miR-204-5p hsa-miR-520b-3p hsa-miR-9-3p hsa-miR-191-5p hsa-miR-30e-5p hsa-miR-503-5p hsa-miR-515-3p hsa-miR-142-3p hsa-miR-148b-3p hsa-miR-7-5p hsa-miR-141-3p hsa-miR-1226-3p hsa-let-7f-5p hsa-miR-155-5p hsa-miR-181a-5p hsa-miR-663a hsa-miR-335-5p hsa-miR-30c-5p hsa-miR-1296-5p hsa-miR-130b-5p
hsa-miR-106b-5p hsa-miR-92b-3p hsa-miR-298 hsa-miR-181c-5p hsa-let-7g-5p hsa-miR-125a-5p hsa-miR-15b-5p hsa-miR-338-3p hsa-miR-27b-3p hsa-miR-302a-3p hsa-let-7e-5p hsa-miR-877-5p hsa-miR-34c-5p hsa-miR-223-3p hsa-miR-34b-3p hsa-miR-130b-3p hsa-miR-98-5p hsa-miR-34a-5p hsa-miR-331-3p hsa-miR-484 hsa-miR-92a-1-5p hsa-miR-520h hsa-miR-296-3p hsa-miR-766-3p hsa-miR-218-5p
hsa-miR-208a-3p hsa-miR-630 hsa-miR-376a-3p hsa-miR-639 hsa-miR-146a-5p hsa-miR-1287-5p hsa-miR-222-3p hsa-miR-29b-3p hsa-miR-130a-3p hsa-miR-34b-5p hsa-miR-342-5p hsa-miR-197-3p hsa-miR-520a-3p hsa-miR-122-5p hsa-miR-29c-3p hsa-miR-19b-3p hsa-miR-20a-5p hsa-miR-205-5p hsa-miR-1-3p hsa-miR-421 hsa-miR-124-3p hsa-miR-330-3p hsa-miR-30a-5p hsa-miR-1180-3p hsa-miR-93-5p

microRNA set: GO0000082 g1 s transition of mitotic cell cycle
